Kinase: MRCKB (CDC42 binding protein kinase beta)
Species: Homo sapiens
Database: KEA3, The Kinase Library library
Content: substrates predicted from peptide-array kinase motifs

Predicted substrates (874):
GON4L, TMEM131, DGUOK, SF1, MPIG6B, RPL15, KIF14, PELI1, NOXA1, ALYREF, SKI, P4HA1, PHF14, TGFB1I1, KDM1A, TRPC1, APOBEC3B, EPS15L1, ZNF318, CDR2L, YWHAG, RBM17, RNF157, ARHGAP39, PACS1,
GABRB3, TRPC6, SYNE4, ATAD5, LDB1, MAPKAP1, KRCC1, PTPN12, SGPP1, ORAI1, PARP10, RBM15, PLEKHG2, TBC1D4, MYO3A, CIC, CRACDL, TOP2B, ARID4A, ERBB2, OSBPL5, TATDN2, KRAS, KNL1, METAP2,
SASH3, H4C3, HBP1, APTX, CCDC86, TNS1, TMEM217, IBTK, P3H3, SUN1, CDK11B, MAP4K4, CHKB, PPP1R8, BRD2, FHOD3, MAP3K2, GRIK1, CYTH2, HERC1, LRRFIP1, KMT2D, BCL2L11, ZFC3H1, PXN,
GPR161, SETD1A, JPH1, MYO9B, CAD, PREX1, UBR4, GATA1, XIRP2, PDE4D, DLC1, IFRD1, IWS1, S1PR1, RAPGEF1, GLI1, KAT6A, NRIP1, PABIR1, USP34, PPM1H, ATF7, AKNA, CEP41, SHKBP1,
CDK13, FAM13A, HNRNPU, EMSY, UHRF1, SELENON, LLGL2, NFATC4, TH, KCNK9, ZBTB44, SRRM1, FOXP3, KSR2, RRAD, IL2RA, GIT2, RND3, PLEC, H4C9, WWC3, SPN, ZNF609, RUVBL2, BORCS6,
MYO1E, NHSL3, TBC1D1, GTSE1, LRP6, PFKFB2, CREBBP, CAPN2, ACTL8, SLC6A15, CBARP, NOP56, ATL2, WNK1, FNIP1, BRSK2, KDM5A, NGEF, DNPEP, USP35, CAMK2A, TRPS1, MAP3K11, LHX2, PLEKHA6,
PAWR, MN1, MAN2C1, CHN2, NOP2, ARHGEF18, KIF27, LTF, ZMYM4, ZNF337, SACK1H, MARK1, ADGRG7, IRF2BPL, WDR81, NCOR2, MAP4K3, PML, PLK3, CHD8, PHF3, CLK3, ARHGAP20, PPIP5K2, RBM8A,
ASPHD1, CLK1, RAP1B, GAS2L1, RAB11FIP5, SLC27A2, SACK1E, PRPF38B, ZNF106, BRWD1, PALM2AKAP2, POLR3C, GUCA1B, STK11, RGL2, CASKIN1, UBR5, CENPA, HLCS, MAST2, KDM3B, DRD2, DAPK3, CDC42BPA, RALA,
TBC1D30, CHD1, SAP30L, ARHGEF17, KCTD15, SRF, PITPNC1, RIF1, CDCA7, FBXO41, STRN4, MYBPC3, SLF2, MCOLN2, WDR13, USP13, LIPE, CHD2, SLC9A3, BNC1, GRID2IP, H4C12, SVIL, PFAS, GATA4,
GRIN1, NUMB, FAM47A, NADK, FGF2, EGFR, AEBP2, MLPH, SLC43A2, JMY, SALL3, IMMT, ASH1L, ARHGAP35, SETD2, H4C2, SIK3, PLD1, NFATC1, ADRB1, CABLES2, ULK1, UBA1, PCM1, PPP1R12C,
H4C8, PPHLN1, CHORDC1, ATG16L2, RASGRF1, GRWD1, MYO1C, MORC3, TNNI3, RPTOR, KIF20B, ATR, PRR36, KRTCAP3, SRSF3, RBM34, KIF2C, GLI3, PCF11, PANK2, PRKD2, PHF6, YJU2B, ZCCHC17, EPS8L2,
KIF13B, ILF3, ESR2, NCOR1, PRRT3, ZC3H13, MVD, HSD17B11, ARHGEF26, MEX3D, HID1, TAF15, VPS13C, KCNH2, ZC3H11A, MDH1, ATXN1, ZFP91, REM2, NES, SMCHD1, KAT5, STAR, LARP4B, RBM15B,
CDC42EP1, IRS4, HEXD, TNIK, NDE1, ALS2, DSP, C2CD2, AHNAK, MTF2, LMO7, CNOT12, ATAD2, DSN1, PIGB, TRPV6, DENND5B, PHETA1, PIP5K1B, RASAL2, NDEL1, LYL1, IER2, IL1A, BTK,
PLEKHG3, GPR15, PLCB2, IRAG2, KIF7, ORC3, PRDM2, AURKA, KLC2, CCPG1, CTPS1, PLEK, H4C11, DMXL1, POLR1E, CASP9, PLCG2, SAPCD2, PAK6, NHS, ZNF687, RGS3, MPRIP, TESK2, SP100,
EDC3, DOT1L, PRM2, NUFIP2, H4C13, CTDSPL2, DUOX1, NOLC1, SORBS2, SRSF1, SNIP1, PPP1R12B, GABRB1, PYGO2, PLCL1, COMMD3-BMI1, FHOD1, ZFR, GAS7, LIMCH1, MATR3, ARID4B, MICALL1, CDK18, ATRX,
TRA2A, RBSN, PLXDC2, SMARCAD1, CEP170, SLC1A3, PDS5B, SIK1, MTSS1, ANKRD26, RNF31, CCDC120, VASP, CCNYL1, GLI2, PHACTR4, TNFRSF1A, EPB41L4A, CDKN1A, BAG6, ZNF212, H4C1, MKI67, MIDEAS, RIPOR2,
BMP2K, NCBP1, COL16A1, GPATCH8, CASR, LRPAP1, GMIP, KCNK2, PATJ, AURKB, PPP1R10, SUN2, CUX1, ETV1, RNF19A, PPP1R12A, PREP, FRYL, RBM10, MYOM3, ARHGEF7, PIP5K1C, SUPT16H, THOC5, PDE3B,
XRN2, OBSCN, BAHD1, SBSPON, URI1, MINK1, LARP7, RSBN1, MCM9, ABLIM1, PABIR2, PHACTR2, CDCA8, SLA2, RACGAP1, MARCKSL1, SYTL1, CCDC138, DMAP1, KLF2, PITPNB, GANAB, PITPNM2, BNIP3, STRADA,
KRI1, SOX9, PHC3, DLGAP4, MYOF, STIM1, TERF2IP, IRS2, KCNJ1, KCNJ16, PAK5, KIAA1671, GRN, GATA3, SF3B1, SPEG, ESR1, ERRFI1, DENND4A, PIMREG, PHF20, ALOX5, MTMR10, TPR, CARD9,
CLASP1, NUP133, CARMIL2, STK3, INAVA, IQGAP3, CDKN1B, SLC14A2, AICDA, PRKD3, SYT6, COIL, PRKACB, LIMK1, DENND4C, NSD2, SETX, TWIST1, MARCKS, TTC39B, FHIP1B, XAF1, UBE2O, ATP1A1, KCNN2,
GARRE1, PRKDC, KANK1, DRD4, KIF3A, PYGB, MYBL1, MBD4, EHBP1L1, TXNRD3, CD163L1, CABLES1, MARK3, TRAK1, PHF2, EP400, GRM7, ATF7-NPFF, POU5F1, ATXN7L2, MTMR14, SRSF2, CFTR, KIF1C, ELF1,
IRF2BP2, PLCB3, SENP7, ARHGAP21, CLK4, CDK17, ATOSB, PLK1, NCAPD3, OSBPL3, SEPTIN1, SUPT6H, SRSF12, BRWD3, KCNAB2, WDR4, NFATC2, ARHGAP25, ALPK3, TNS3, JADE2, ERCC6, FOXP1, MDC1, INTS3,
SMARCB1, GFAP, PIANP, GAB3, NUCKS1, WRNIP1, ARHGAP9, PARP8, MCTP2, TKFC, NUMA1, PALB2, AGAP2, NLGN4X, AANAT, MSANTD4, BOD1L1, DPYSL2, CDK12, SH2D3A, SCN7A, CARD11, RHBDF2, MAST4, BDP1,
DUSP9, HEXIM1, PBRM1, CCDC92, PTPN14, RNF111, INF2, JMJD6, PKD2, SHROOM3, FAM131B, NCAPH, CDC25A, MEX3C, CRYBG3, RPL34, RIPK1, INCENP, PAK3, HELLS, KSR1, NIBAN1, DENND6A, MTUS1, IFI16,
RASAL3, ARHGAP11A, RPS3A, TRIM17, ZC3H11B, KCNMB4, CDKN1C, NEBL, HOOK1, GABRB2, SENP2, WBP1, H4C5, YWHAB, UBR1, SOS1, ETHE1, BRAF, AURKC, SRSF10, CEP128, LRRC47, CCAR2, KIF4A, ARHGAP22,
WDR62, THEMIS2, NCF4, CHERP, ADRB2, LYST, LIMK2, ZC3HAV1, MYD88, CTNNB1, CA9, MPHOSPH8, RYR2, PYGM, MAP3K7, DLG5, RNF217, PCGF2, WDR26, SLC4A4, LARP1, WDR43, IRAG1, H4C15, SYMPK,
CCNY, SLC66A2, KIAA1217, TRA2B, PRKD1, DCLRE1A, ABLIM3, GPATCH2, PNKP, GCM1, H4C6, PAK4, RASGRP1, DUSP7, SIK2, MYO1F, PCNX1, MYBBP1A, CENPF, APC, POU2F3, ZFP36L1, EMD, GATA2, PRICKLE3,
MDM2, HEATR3, EIF2AK2, TP53RK, RGS18, CDK16, RASSF1, ABCB1, TACSTD2, GYS1, MYL11, SRCAP, GAB2, SMARCC1, DONSON, SLX9, YWHAZ, CDCA2, POU3F2, SBNO1, PPP1R1A, P2RY2, MSX2, STK11IP, POU2F1,
CRACD, BMI1, HSP90AB1, CCM2L, SCAF1, HDGFL2, SMARCC2, TBX21, CRYBG1, TRIM3, ABCA1, DGKZ, PTPN22, HUWE1, DNTTIP1, SASH1, DMXL2, NAV1, RASGRF2, PRP4K, VTN, RAPGEF6, FOXP4, RAP1GAP2, ZNF518A,
RAP1GAP, RFX5, SLC4A1, CEP170B, CASKIN2, ETV5, DEPDC5, H2BC3, NELFA, KMT2A, PPP1R11, CAMK2G, CAMK2D, HERC2, PKP3, PKD1, MYO7B, MIER1, MLLT3, KIF23, SECISBP2L, BRCA1, NCF1, CAPN1, CDC25B,
DCUN1D5, ERMP1, FCHO1, PDE3A, IGF2R, TCF20, SHCBP1, FRY, FOXG1, MAP2, TASOR, NUP93, EXD2, MAP7D1, SLC8B1, MARK4, TOR4A, SCAP, LEMD2, ASPM, STK24, TSPYL2, TCOF1, RAP1A, MUC16,
NET1, DCAF10, PPP1R1B, EI24, GOLGA3, ADD2, SRRM2, H4C4, CLK2, MLXIPL, DR1, HPS5, RPS6, HTT, ILDR1, TTF1, LYAR, ARHGEF2, CDK11A, PLEKHA3, MAP4K1, GPR174, CAAP1, RARA, HK2,
AKAP5, AQP2, CCDC88B, LIN9, FTSJ3, AKAP9, BRD1, SGO2, GLYR1, ATF7IP, DDX54, SRBD1, RARG, ATXN7, AKAP17A, PDE1C, FXYD1, CDK14, RTN4, MCOLN1, RASGRP3, DGAT1, KCNAB1, TTN, PYGL,
HMGXB4, CDK9, KIF2A, CREBZF, KLF4, RGCC, PLXNB1, EOMES, PLPP7, YTHDC1, RASSF4, PPP2R5D, PHC2, SIAH1, RSF1, GRK7, SON, FRMD4B, CTR9, TEX2, LMNA, H1-4, BMAL1, DLG1, ANKS1A,
CGNL1, CD74, SRGAP1, PIK3C2B, PPP1R1C, BTRC, ALKBH5, TP53BP1, NLGN2, KCNK3, SLC18B1, GTF3C1, RASGRP2, DAAM2, H4C14, EPRS1, HASPIN, EIF4G1, MICAL3, WNK4, MEPCE, NEO1, ANKRD33B, ZC3H18
